# neural crest cell differentiation

Organism: Danio rerio
Source: Gene Ontology annotations
Aspect: biological process
Evidence codes: IEA electronic annotation; IGI genetic interaction; IMP mutant phenotype

The process in which a relatively unspecialized cell acquires specialized features of a neural crest cell.

Genes annotated directly (15):
- smo (smoothened, frizzled class receptor): acts upstream of or within, IMP PMID:16502420
- kctd15a (potassium channel tetramerization domain containing 15a): acts upstream of or within, IGI with ZFIN:ZDB-GENO-180711-4 PMID:29216270 | involved in, IEA
- capzb (capping actin protein of muscle Z-line subunit beta): acts upstream of or within, IMP PMID:26758871
- fn1a (fibronectin 1a): acts upstream of or within, IMP PMID:35732225
- pnn (pinin, desmosome associated protein): acts upstream of or within, IMP PMID:22527695
- kctd1 (potassium channel tetramerization domain containing 1): involved in, IEA
- dis3l2 (DIS3 like 3'-5' exoribonuclease 2): acts upstream of or within, IMP PMID:40500755
- kctd15b (potassium channel tetramerization domain containing 15b): acts upstream of or within, IGI with ZFIN:ZDB-GENO-180711-4 PMID:29216270 | involved in, IEA
- alx3 (ALX homeobox 3): acts upstream of or within, IMP PMID:33741714
- med14 (mediator complex subunit 14): acts upstream of or within, IMP PMID:26553192
- sema3d (sema domain, immunoglobulin domain (Ig), short basic domain, secreted, (semaphorin) 3D): acts upstream of or within, IMP PMID:16860789
- tln1 (talin 1): acts upstream of or within, IMP PMID:29707441
- hmgcs1 (3-hydroxy-3-methylglutaryl-CoA synthase 1 (soluble)): acts upstream of or within, IMP PMID:28686747
- sox19b (SRY-box transcription factor 19b): involved in, IMP PMID:31842983
- alcama (activated leukocyte cell adhesion molecule a): acts upstream of or within, IMP PMID:21073867 | involved in, IMP PMID:21073867

Shown not to apply (1):
pard3ab

Further genes annotated to more specific terms (83):
acvr2aa adarb1a alx1 amer1 atp6v0a1a cdh2 cep41 chd7 chd8 cnbpa col18a1a colec11 coro1ca cygb1 dla dlx2a eif3ba erbb3b esf1 fgf3 foxc1a foxc1b foxd3 foxe1 gdnfa
glrx2 gria2a hdac4 hmgcrb kat6a kbtbd8 klhl12 krt18a.1 krt8 lef1 leo1 lrp5 masp1 med12 mmp17b nrarpa nrp1a nusap1 ocrl olfm2a ovol1a paf1 pak1 pard3ab pax6b
pdgfaa pdgfra pdgfrb pef1 phactr4a phactr4b polr1a pparda prickle1b rab11fip2 radil rax rcc2 rgs2 satb2 sema3aa sema3ab sema3c sema3e sf3b1 sox8a tapt1b tbx1 tfap2a tfec
thraa tncb ttc8 vwa1 wdr11 wnt8a wtip zfhx4

Identifier: GO:0014033
Parent terms: is a mesenchymal cell differentiation; is a stem cell differentiation
Child terms with annotated genes: neural crest cell development (83); neural crest cell fate commitment (5); cardiac neural crest cell differentiation involved in heart development (1)
